Organism: Homo sapiens
Source: Human Phenotype Ontology gene annotations

Genes with this phenotype in their diseases (3):
- FLNC (filamin C): myofibrillar myopathy 5 (OMIM:609524)
- MYOT (myotilin): myofibrillar myopathy 3 (OMIM:609200)
- SMPX (small muscle protein X-linked): myopathy, distal, 7, adult-onset, X-linked (OMIM:301075, 4/7)

Further genes annotated to more specific terms (32):
- KBTBD13 (kelch repeat and BTB domain containing 13)
- ORAI1 (ORAI calcium release-activated calcium modulator 1)
- TNNT1 (troponin T1, slow skeletal type)
- FHL1 (four and a half LIM domains 1)
- GFPT1 (glutamine--fructose-6-phosphate transaminase 1)
- KLHL41 (kelch like family member 41)
- TPM3 (tropomyosin 3)
- DPAGT1 (dolichyl-phosphate N-acetylglucosaminephosphotransferase 1)
- MYPN (myopalladin)
- MYO18B (myosin XVIIIB)
- ALG2 (ALG2 alpha-1,3/1,6-mannosyltransferase)
- LMOD3 (leiomodin 3)
- GMPPB (GDP-mannose pyrophosphorylase B)
- RYR1 (ryanodine receptor 1)
- RYR3 (ryanodine receptor 3)
- STIM1 (stromal interaction molecule 1)
- ADSS1 (adenylosuccinate synthase 1)
- PGAM2 (phosphoglycerate mutase 2)
- KY (kyphoscoliosis peptidase)
- NEB (nebulin)
- COX11 (cytochrome c oxidase copper chaperone COX11)
- MYH7 (myosin heavy chain 7)
- CFL2 (cofilin 2)
- TPM2 (tropomyosin 2)
- NEFL (neurofilament light chain)
- CASQ1 (calsequestrin 1)
- PYROXD1 (pyridine nucleotide-disulphide oxidoreductase domain 1)
- RFC4 (replication factor C subunit 4)
- ACTA1 (actin alpha 1, skeletal muscle)
- ALG14 (ALG14 UDP-N-acetylglucosaminyltransferase subunit)
- NDUFB3 (NADH:ubiquinone oxidoreductase subunit B3)
- KLHL40 (kelch like family member 40)

Phenotype: Muscle fiber cytoplasmatic inclusion bodies
The presence of inclusion bodies within the cytoplasm of muscle cells. Inclusion bodies are aggregates (deposits) or stainable material, usually misfolded proteins.
Identifier: HP:0100303
Synonyms: Muscle fiber cytoplasmic bodies; Muscle fibre cytoplasmatic inclusion bodies; Muscle fibre cytoplasmic bodies
Parent terms: is a Muscle fiber inclusion bodies
Child terms with annotated genes: Nemaline bodies (21); Muscle fiber intracytoplasmic reducing inclusion bodies (1); Muscle fiber tubular inclusions (9); Muscle fiber hyaline bodies (1)
